# PMC3518872 F4

Organism: Homo sapiens
Source: Enrichr library PFOCR Pathways 2023
Set type: genes read from a pathway figure of a published paper
Resource: https://pfocr.wikipathways.org/

Genes (27):
- ATF1 (activating transcription factor 1)
- ATF1-PS
- CCR3 (C-C motif chemokine receptor 3)
- CCR5 (C-C motif chemokine receptor 5)
- CD40 (CD40 molecule)
- CXCR4 (C-X-C motif chemokine receptor 4)
- ECSIT (ECSIT signaling integrator)
- FCER2 (Fc epsilon receptor II)
- FCER2A
- ICAM1 (intercellular adhesion molecule 1)
- JAK1 (Janus kinase 1)
- LTA (lymphotoxin alpha)
- MAPKAPK2 (MAPK activated protein kinase 2)
- MYD88 (MYD88 innate immune signal transduction adaptor)
- NOX1 (NADPH oxidase 1)
- ROCK2 (Rho associated coiled-coil containing protein kinase 2)
- STAT3 (signal transducer and activator of transcription 3)
- TAB1 (TGF-beta activated kinase 1 (MAP3K7) binding protein 1)
- TAB2 (TGF-beta activated kinase 1 (MAP3K7) binding protein 2)
- TANK (TRAF family member associated NFKB activator)
- TOLLIP (toll interacting protein)
- TRAF1 (TNF receptor associated factor 1)
- TRAF2 (TNF receptor associated factor 2)
- TRAF3 (TNF receptor associated factor 3)
- TRAF5 (TNF receptor associated factor 5)
- TRAF6 (TNF receptor associated factor 6)
- UNK (unk zinc finger)

Study: PMC3518872
